# POST-TRAUMATIC STRESS DISORDER

Organism: Homo sapiens
Source: Enrichr library GWAS Catalog 2025
Set type: genes mapped to variants associated with a trait
Resource: https://www.ebi.ac.uk/gwas

Genes (17):
LHX2 PRTFDC1 DPP6 TBC1D2 ADCY8 LGR6 TLL1 TRMT9B UST KAT2B SDC2 ANKRD55 UNC13C CSMD1 MEX3B SIPA1L2 POGK
